DYNC1LI1 (Homo sapiens): relations recorded in curated interaction databases

DYNC1LI1 interacts with ACTB (BioGRID) [PMID 35271311]; ACTG1 (BioGRID) [PMID 35271311]; ACTN4 (BioGRID) [PMID 28718761]; ACTR10 (BioGRID) [PMID 35271311]; ACTR1A (BioGRID) [PMID 34079125, 35271311]; ACTR1B (BioGRID) [PMID 35271311]; ADISSP (BioGRID) [PMID 28718761]; ADRM1 (BioGRID) [PMID 35831314]; AKAP12 (BioGRID) [PMID 22863883]; ALDH1A2 (BioGRID) [PMID 28718761]; ANKS1A (BioGRID) [PMID 28718761]; ANXA2 (BioGRID) [PMID 28718761]; ARPC2 (BioGRID) [PMID 35271311]; ASF1B (BioGRID) [PMID 35831314]; ASH2L (BioGRID) [PMID 35831314]; ATP6V1A (BioGRID) [PMID 28718761]; AVEN (BioGRID) [PMID 28718761]; AXL (IntAct/BioGRID) [PMID 35384245]; BAIAP2L1 (BioGRID) [PMID 28718761]; BAP1 (BioGRID) [PMID 35446349]; BCOR (BioGRID) [PMID 26687479]; BICD1 (BioGRID) [PMID 28718761]; BICD2 (BioGRID) [PMID 22956769, 28718761]; BIRC3 (BioGRID) [PMID 30948266]; BRCA2 (BioGRID) [PMID 27433848].
DYNC1LI1 interacts with BRDT (BioGRID) [PMID 30554943]; BSDC1 (BioGRID) [PMID 28718761]; BUB1B (BioGRID) [PMID 28718761]; C2CD2 (IntAct/BioGRID) [PMID 28514442]; C9orf78 (BioGRID) [PMID 35241646]; CALD1 (BioGRID) [PMID 28718761]; CAPZA1 (BioGRID) [PMID 35831314]; CAPZA2 (BioGRID) [PMID 35271311, 35831314]; CAPZB (BioGRID) [PMID 35271311, 35831314]; CASP8 (BioGRID) [PMID 28718761]; CBX8 (BioGRID) [PMID 28718761]; CCDC39 (BioGRID) [PMID 35271311]; CCT3 (BioGRID) [PMID 35831314]; CDC34 (BioGRID) [PMID 29564676]; CDC42 (BioGRID) [PMID 31871319]; CDC5L (IntAct/BioGRID) [PMID 20467437]; CEP135 (IntAct) [PMID 35709258]; CEP63 (BioGRID) [PMID 35989368]; CFTR (IntAct) [PMID 26618866, 36012204]; CIP2A (BioGRID) [PMID 28718761]; CLASP1 (BioGRID) [PMID 35271311]; CLASP2 (BioGRID) [PMID 35271311]; CLIP1 (BioGRID) [PMID 35271311]; CLUH (BioGRID) [PMID 26344197]; COA7 (BioGRID) [PMID 35831314].
DYNC1LI1 interacts with CUL3 (IntAct/BioGRID) [PMID 21145461, 35563538]; CZIB (BioGRID) [PMID 28718761]; DBNL (BioGRID) [PMID 28718761]; DCTN1 (BioGRID) [PMID 22956769, 28718761, 34079125, 35271311, 35831314]; DCTN2 (BioGRID) [PMID 34079125, 35271311]; DCTN3 (BioGRID) [PMID 35271311]; DCTN4 (BioGRID) [PMID 35271311]; DCTN5 (BioGRID) [PMID 35271311]; DDX5 (BioGRID) [PMID 35831314]; DIDO1 (BioGRID) [PMID 35831314]; DLD (IntAct/BioGRID) [PMID 29128334]; DLST (BioGRID) [PMID 35831314]; DNAH7 (IntAct) [PMID 20360068]; DOCK6 (IntAct/BioGRID) [PMID 32203420]; DYNC1H1 (IntAct/BioGRID) [PMID 22863883, 22939629, 26344197, 26496610, 28514442, 28718761 and 3 more]; DYNC1I1 (IntAct/BioGRID) [PMID 22956769, 28514442, 28718761, 30250299, 33961781]; DYNC1I2 (IntAct/BioGRID) [PMID 22863883, 26344197, 28514442, 28718761, 33961781, 34079125 and 1 more]; DYNC1LI2 (BioGRID) [PMID 22863883, 22939629, 33961781, 35271311, 35831314]; DYNLL1 (IntAct/BioGRID) [PMID 20360068, 26496610, 33961781, 35271311, 35831314]; DYNLL2 (BioGRID) [PMID 33961781, 35271311]; DYNLRB1 (BioGRID) [PMID 22863883, 28718761, 33961781, 35271311]; DYNLT1 (IntAct/BioGRID) [PMID 22939629, 26344197, 26638075, 27173435, 28718761, 33961781 and 2 more]; DYNLT3 (BioGRID) [PMID 22863883, 22939629, 33961781, 35271311, 35831314]; E2F1 (BIND) [PMID 12808131]; EDC3 (BioGRID) [PMID 28718761].
DYNC1LI1 interacts with EGFR (BioGRID) [PMID 24797263]; EGLN3 (BioGRID) [PMID 26972000]; EIF3E (BioGRID) [PMID 22863883]; EIF4B (BioGRID) [PMID 35831314]; ELOA (BioGRID) [PMID 35831314]; ELOB (BioGRID) [PMID 28718761]; ESR2 (BioGRID) [PMID 29509190]; ESYT1 (BioGRID) [PMID 28718761]; EZR (BioGRID) [PMID 34079125]; FAAP20 (BioGRID) [PMID 28718761]; FAM91A1 (BioGRID) [PMID 28718761]; FBXO32 (BioGRID) [PMID 33462405]; FGFR3 (IntAct/BioGRID) [PMID 35384245]; FHIP2B (IntAct) [PMID 34882091]; FLNA (BioGRID) [PMID 22863883]; FLT1 (IntAct/BioGRID) [PMID 35384245]; FLT3 (IntAct/BioGRID) [PMID 35384245]; FLT4 (IntAct/BioGRID) [PMID 35384245]; FTH1 (BioGRID) [PMID 35271311]; GABARAPL2 (IntAct) [PMID 20562859]; GEMIN5 (BioGRID) [PMID 35831314]; GLMN (BioGRID) [PMID 33961781, 35831314]; GPN1 (BioGRID) [PMID 28718761]; GRIP1 (BioGRID) [PMID 28718761]; GSPT1 (BioGRID) [PMID 35831314].
DYNC1LI1 interacts with H2AC4 (BioGRID) [PMID 27248496]; H2AC8 (BioGRID) [PMID 27248496]; HEATR6 (BioGRID) [PMID 35831314]; HEXIM1 (BioGRID) [PMID 29845934]; HNF4A (BIND) [PMID 14988562]; HNRNPA0 (BioGRID) [PMID 22863883]; HOOK1 (BioGRID) [PMID 28718761]; HOOK2 (IntAct) [PMID 34882091]; HOOK3 (BioGRID) [PMID 28718761, 35271311]; HSPA4L (BioGRID) [PMID 35831314]; IKBKG (BioGRID) [PMID 20026645]; IPO5 (BioGRID) [PMID 35831314]; KLC1 (BioGRID) [PMID 35831314]; KLHL22 (BioGRID) [PMID 28718761]; LARP1 (BioGRID) [PMID 35831314]; LCP1 (BioGRID) [PMID 28718761]; LMBR1L (BioGRID) [PMID 31073040]; LRRK2 (IntAct) [PMID 31046837]; MACO1 (BioGRID) [PMID 28718761]; MAD2L1 (IntAct) [PMID 19229290]; MAP1LC3B (IntAct) [PMID 20562859]; MAPRE1 (BioGRID) [PMID 35271311]; MAVS (BioGRID) [PMID 28718761]; MAX (BIND) [PMID 12808131]; MGARP (BioGRID) [PMID 33961781].
DYNC1LI1 interacts with MRE11 (BioGRID) [PMID 35831314]; MTAP (BioGRID) [PMID 28718761]; MTMR9 (BioGRID) [PMID 28718761]; MYC (BIND/IntAct/BioGRID) [PMID 12808131, 21150319, 29467282]; NCBP1 (BioGRID) [PMID 35831314]; NFS1 (IntAct/BioGRID) [PMID 28514442]; NIN (IntAct/BioGRID) [PMID 26638075]; NINL (IntAct/BioGRID) [PMID 26485645, 26638075, 28718761]; NOP56 (BioGRID) [PMID 30217970]; NTRK1 (BioGRID) [PMID 25921289]; NUBP1 (BioGRID) [PMID 28718761]; NUDC (BioGRID) [PMID 33374456]; NUDCD3 (BioGRID) [PMID 35831314]; NUMA1 (BioGRID) [PMID 35831314]; NUP214 (BioGRID) [PMID 26344197]; OCIAD1 (BioGRID) [PMID 28718761]; OCRL (BioGRID) [PMID 28718761]; OGA (BioGRID) [PMID 35831314]; OGT (BioGRID) [PMID 32994395]; P2RY6 (IntAct/BioGRID) [PMID 30833792]; PAFAH1B1 (IntAct/BioGRID) [PMID 27173435, 34079125, 35271311]; PAFAH1B2 (IntAct) [PMID 26496610]; PAWR (BioGRID) [PMID 28718761, 35831314]; PCNT (BioGRID) [PMID 10893222]; PDHB (BioGRID) [PMID 35831314].
DYNC1LI1 interacts with PDZD11 (BioGRID) [PMID 28718761]; PFN1 (BioGRID) [PMID 34079125]; PGAM2 (IntAct/BioGRID) [PMID 32296183]; PHAF1 (BioGRID) [PMID 28718761]; PHB1 (BioGRID) [PMID 27025967]; PIK3CA (IntAct) [PMID 34591642]; PKD1L1 (BioGRID) [PMID 28718761]; PLEKHA4 (BioGRID) [PMID 31091453]; POU5F1 (BioGRID) [PMID 26687479]; PPP1CB (BioGRID) [PMID 35831314]; PPP6R2 (BioGRID) [PMID 28718761]; PRKN (BioGRID) [PMID 35256949, 35509820, 35987950]; PSMA1 (BioGRID) [PMID 35831314]; PSMB6 (BioGRID) [PMID 35831314]; PSMB7 (BioGRID) [PMID 35831314]; PSMC6 (BioGRID) [PMID 22863883]; PSMD8 (BioGRID) [PMID 22863883]; PTPN1 (BioGRID) [PMID 35831314]; PXN (BioGRID) [PMID 28718761]; RAB1B (BioGRID) [PMID 28718761]; RAB4A (BioGRID) [PMID 11243854]; RAD50 (BioGRID) [PMID 35831314]; RANGAP1 (BioGRID) [PMID 22939629]; RASEF (BioGRID) [PMID 33961781]; RCC2 (BioGRID) [PMID 35831314].
DYNC1LI1 interacts with REL (IntAct/BioGRID) [PMID 25416956, 31515488]; RHOF (BioGRID) [PMID 31871319]; RPA1 (BioGRID) [PMID 35831314]; RPA3 (BioGRID) [PMID 35831314]; RPS12 (BioGRID) [PMID 22863883]; RPS6KB1 (BioGRID) [PMID 28718761]; RPS7 (BioGRID) [PMID 28718761]; RUFY1 (BioGRID) [PMID 36282215]; SEC24A (BioGRID) [PMID 28718761]; SEPTIN7 (BioGRID) [PMID 28718761]; SEPTIN9 (BioGRID) [PMID 28718761]; SERBP1 (BioGRID) [PMID 22863883]; SLC25A21-AS1 (BioGRID) [PMID 36717926]; SMS (BioGRID) [PMID 35831314]; SNCA (BioGRID) [PMID 36634849]; SNX4 (BioGRID) [PMID 35831314]; SNX9 (BioGRID) [PMID 28718761]; SOD2 (IntAct) [PMID 20195357]; SORBS1 (BioGRID) [PMID 28718761]; SPHK2 (BioGRID) [PMID 30250299]; SPRTN (BioGRID) [PMID 33567341]; SQSTM1 (BioGRID) [PMID 30581152]; SRSF3 (BioGRID) [PMID 35831314]; STAU1 (BioGRID) [PMID 30948266]; STIP1 (BioGRID) [PMID 33239621].
DYNC1LI1 interacts with STRN3 (BioGRID) [PMID 28718761]; SYNJ1 (BioGRID) [PMID 28718761]; TAF1 (BIND) [PMID 12808131]; TAF6 (BioGRID) [PMID 35831314]; TCTE1 (IntAct) [PMID 26638075]; TEK (IntAct/BioGRID) [PMID 35384245]; TEX101 (IntAct/BioGRID) [PMID 30097533]; TFG (BioGRID) [PMID 35831314]; TIPARP (BioGRID) [PMID 35439318]; TKT (BioGRID) [PMID 22939629]; TNIP2 (BioGRID) [PMID 27609421]; TOMM22 (IntAct/BioGRID) [PMID 29568061]; TPR (BioGRID) [PMID 35831314]; TPT1 (BioGRID) [PMID 28846114]; TRDMT1 (BioGRID) [PMID 28718761]; TRIM25 (BioGRID) [PMID 29117863]; TRIM28 (BioGRID) [PMID 35831314]; TRIM67 (BioGRID) [PMID 36215168]; TRPT1 (IntAct/BioGRID) [PMID 28514442, 33961781]; TSN (BioGRID) [PMID 35831314]; TSNAX (BioGRID) [PMID 35831314]; TUBA4A (BioGRID) [PMID 34079125]; TUBB4B (BioGRID) [PMID 35271311]; TXNRD1 (BioGRID) [PMID 22939629]; USP48 (BioGRID) [PMID 26344197, 33903120, 35831314].
DYNC1LI1 interacts with VCP (BioGRID) [PMID 23383273]; WASL (BioGRID) [PMID 28718761]; WBP2 (BioGRID) [PMID 35271311]; WDR11 (BioGRID) [PMID 28718761]; XRCC6 (BioGRID) [PMID 26344197]; YWHAB (BioGRID) [PMID 35271311]; YWHAE (BioGRID) [PMID 35271311]; YWHAZ (BioGRID) [PMID 35271311]; ZFR (BioGRID) [PMID 22939629]; ZRANB1 (BioGRID) [PMID 35944360].
DYNC1LI1 is in a complex with DCTN1 (CORUM) [PMID 17403682]; DYNC1H1 (CORUM) [PMID 17403682]; DYNC1I1 (CORUM) [PMID 17403682]; DYNLL1 (CORUM) [PMID 17403682]; IKBKG (CORUM) [PMID 20026645]; RAB11A (CORUM) [PMID 20026645].